Organism: Caenorhabditis elegans
Source: Gene Ontology annotations
Aspect: molecular function
Evidence codes: IBA biological aspect of ancestor; IEA electronic annotation

Genes annotated directly (2):
- Y44A6D.5 (Branched-chain-amino-acid aminotransferase): enables, IBA; IEA
- bcat-1 (Branched-chain-amino-acid aminotransferase, cytosolic): enables, IBA; IEA

GO term: L-isoleucine:2-oxoglutarate transaminase activity
Catalysis of the reaction: L-isoleucine + 2-oxoglutarate = (S)-3-methyl-2-oxopentanoate + L-glutamate.
Identifier: GO:0052656
Synonyms: L-isoleucine aminotransferase activity; L-isoleucine-2-oxoglutarate transaminase activity
Parent terms: is a branched-chain-amino-acid:2-oxoglutarate transaminase activity
